Organism: Homo sapiens
Source: Harmonizome dataset GO Molecular Function Annotations 2025
Set type: molecular function
Association: gene-molecular function associations from curated gene annotations
Measurement: association by literature curation

Genes (12):
- BMP2 (bone morphogenetic protein 2)
- BMP3 (bone morphogenetic protein 3)
- BMP4 (bone morphogenetic protein 4)
- BMP5 (bone morphogenetic protein 5)
- BMP6 (bone morphogenetic protein 6)
- BMP7 (bone morphogenetic protein 7)
- CDH5 (cadherin 5)
- ELAPOR2 (endosome-lysosome associated apoptosis and autophagy regulator family member 2)
- PYCARD (PYD and CARD domain containing)
- RSPO2 (R-spondin 2)
- SCUBE3 (signal peptide, CUB domain and EGF like domain containing 3)
- SRC (SRC proto-oncogene, non-receptor tyrosine kinase)

Gene set: BMP receptor binding
Interacting selectively and non-covalently with a BMP receptor. (Gene Ontology, GO_0070700)
Link: http://amigo.geneontology.org/amigo/term/GO:0070700
